# humeroradial synostosis

Organism: Homo sapiens
Source: Rat Genome Database disease ontology annotations
Evidence codes: IAGP association of genotype and phenotype

A synostosis that is characterized by uni- or bilateral fusion of the humerus and radius bones at the elbow level, with or without associated ulnar and carpal/metacarpal deficiency, leading to loss of elbow motion and, in many cases, functional arm incapacity.

Genes annotated directly (1):
- FGFR2 (fibroblast growth factor receptor 2): IAGP from ClinVar PMID:10067911

Identifier: DOID:0060467
Synonyms: humero-radial fusion; humero-radial synostosis; Ramer Ladda syndrome
Parent terms: is a synostosis
